Organism: Homo sapiens
Source: Enrichr library Rummagene signatures
Set type: gene sets mined from supplementary tables of open-access papers
Resource: https://rummagene.com/

Labelled down (99):
- AOC3 (amine oxidase copper containing 3)
- CA4 (carbonic anhydrase 4)
- CACNG4 (calcium voltage-gated channel auxiliary subunit gamma 4)
- CCL5 (C-C motif chemokine ligand 5)
- CFAP276 (cilia and flagella associated protein 276)
- CLEC3B (C-type lectin domain family 3 member B)
- CRIP2 (cysteine rich protein 2)
- DEPP1 (DEPP autophagy regulator 1)
- DKC1 (dyskerin pseudouridine synthase 1)
- DLL4 (delta like canonical Notch ligand 4)
- DNASE1L3 (deoxyribonuclease 1L3)
- ECRG4 (ECRG4 augurin precursor)
- FAM167A (family with sequence similarity 167 member A)
- FCER1A (Fc epsilon receptor Ia)
- FGFR4 (fibroblast growth factor receptor 4)
- FIBIN (fin bud initiation factor homolog)
- FOXF1 (forkhead box F1)
- FXYD1 (FXYD domain containing ion transport regulator 1)
- GDPD3 (glycerophosphodiester phosphodiesterase domain containing 3)
- GGT1 (gamma-glutamyltransferase 1)
- GGT2P (gamma-glutamyltransferase 2, pseudogene)
- GGT3P (gamma-glutamyltransferase 3 pseudogene)
- GGTLC1 (gamma-glutamyltransferase light chain 1)
- GGTLC2 (gamma-glutamyltransferase light chain 2)
- GGTLC3 (gamma-glutamyltransferase light chain family member 3)
- GPR146 (G protein-coupled receptor 146)
- GRAMD2A (GRAM domain containing 2A)
- GSTM1 (glutathione S-transferase mu 1)
- GSTM5 (glutathione S-transferase mu 5)
- H2AC20 (H2A clustered histone 20)
- H3C13 (H3 clustered histone 13)
- H3C14 (H3 clustered histone 14)
- H3C15 (H3 clustered histone 15)
- H4C1 (H4 clustered histone 1)
- H4C11 (H4 clustered histone 11)
- H4C12 (H4 clustered histone 12)
- H4C13 (H4 clustered histone 13)
- H4C14 (H4 clustered histone 14)
- H4C15 (H4 clustered histone 15)
- H4C16 (H4 histone 16)
- H4C2 (H4 clustered histone 2)
- H4C3 (H4 clustered histone 3)
- H4C4 (H4 clustered histone 4)
- H4C5 (H4 clustered histone 5)
- H4C6 (H4 clustered histone 6)
- H4C8 (H4 clustered histone 8)
- H4C9 (H4 clustered histone 9)
- HEY1 (hes related family bHLH transcription factor with YRPW motif 1)
- HIF3A (hypoxia inducible factor 3 subunit alpha)
- HIGD1B (HIG1 hypoxia inducible domain family member 1B)
- HLA-DQB1 (major histocompatibility complex, class II, DQ beta 1)
- HLA-DQB2 (major histocompatibility complex, class II, DQ beta 2)
- HLA-DRB1 (major histocompatibility complex, class II, DR beta 1)
- HLA-DRB3 (major histocompatibility complex, class II, DR beta 3)
- HLA-DRB4 (major histocompatibility complex, class II, DR beta 4)
- HLA-DRB5 (major histocompatibility complex, class II, DR beta 5)
- HMGCS2 (3-hydroxy-3-methylglutaryl-CoA synthase 2)
- HOXA4 (homeobox A4)
- ICAM2 (intercellular adhesion molecule 2)
- IFI27 (interferon alpha inducible protein 27)
- IFI27L1 (interferon alpha inducible protein 27 like 1)
- IFI27L2 (interferon alpha inducible protein 27 like 2)
- KLK11 (kallikrein related peptidase 11)
- LBH (LBH regulator of Wnt signaling pathway)
- LGR5 (leucine rich repeat containing G protein-coupled receptor 5)
- LTBP4 (latent transforming growth factor beta binding protein 4)
- MAL (mal, T cell differentiation protein (MAL blood group))
- MFAP4 (microfibril associated protein 4)
- MS4A15 (membrane spanning 4-domains A15)
- MYOZ1 (myozenin 1)
- NDRG4 (NDRG family member 4)
- NKG7 (natural killer cell granule protein 7)
- NXF3 (nuclear RNA export factor 3)
- PECAM1 (platelet and endothelial cell adhesion molecule 1)
- PPP1R14A (protein phosphatase 1 regulatory inhibitor subunit 14A)
- PRDX5 (peroxiredoxin 5)
- PRELP (proline and arginine rich end leucine rich repeat protein)
- RAMP2 (receptor activity modifying protein 2)
- RARRES2 (retinoic acid receptor responder 2)
- S100A3 (S100 calcium binding protein A3)
- S100A4 (S100 calcium binding protein A4)
- SCGB3A1 (secretoglobin family 3A member 1)
- SCN4B (sodium voltage-gated channel beta subunit 4)
- SLC6A4 (solute carrier family 6 member 4)
- SNRPN (small nuclear ribonucleoprotein polypeptide N)
- SNURF (SNRPN upstream open reading frame)
- SOSTDC1 (sclerostin domain containing 1)
- ST8SIA6 (ST8 alpha-N-acetyl-neuraminide alpha-2,8-sialyltransferase 6)
- TBX4 (T-box transcription factor 4)
- TMEM100 (transmembrane protein 100)
- TMEM130 (transmembrane protein 130)
- TMEM178A (transmembrane protein 178A)
- TNNC1 (troponin C1, slow skeletal and cardiac type)
- VEGFD (vascular endothelial growth factor D)
- VIPR1 (vasoactive intestinal peptide receptor 1)
- VSIG2 (V-set and immunoglobulin domain containing 2)
- WFS1 (wolframin ER transmembrane glycoprotein)
- XCL1 (X-C motif chemokine ligand 1)
- XCL2 (X-C motif chemokine ligand 2)

Gene set: PMC8194991-s4 Gse113439 Ht bbab197.xls-Down-Gene Symbol
Study: PMC8194991, GSE113439
